# negative regulation of renal albumin absorption

Organism: Rattus norvegicus
Source: Gene Ontology annotations
Aspect: biological process
Evidence codes: IEP expression pattern

Any process that stops, prevents or reduces the frequency, rate or extent of renal albumin absorption.

Genes annotated directly (1):
- Gas6 (growth arrest specific 6): involved in, IEP PMID:18374201

Identifier: GO:2000533
Parent terms: is a negative regulation of multicellular organismal process; is a regulation of renal albumin absorption
Regulates: negatively regulates renal albumin absorption
